Organism: Homo sapiens
Source: Harmonizome dataset HPO Gene-Disease Associations
Set type: phenotype
Association: gene-phenotype associations by mapping disease genes to disease phenotypes
Measurement: association by data aggregation

Genes (108):
ABCD3, ADAMTSL2, AHDC1, ALX4, ANK1, ANKRD11, AP1S1, AP3B1, ARID1B, ARVCF, ASXL1, ATP6V0A2, ATRX, B3GLCT, BRCA2, BRIP1, BUB1B, C2CD3, CD96, CHRNA1, CHRND, CHRNG, COMT, DHCR7, DLG3,
EFTUD2, EHMT1, EIF2AK3, ERCC4, FAM111A, FANCA, FANCB, FANCC, FANCD2, FANCE, FANCF, FANCG, FANCI, FANCL, FANCM, FGFR2, FIG4, FLII, GATA1, GJA1, GP1BB, HBB, HDAC4, HIRA, HSD17B4,
IL1RAPL1, JAG1, KANSL1, KDM5C, KIF11, LIG4, MEF2C, MEGF8, MYCN, NBN, NDN, NSDHL, OCRL, PALB2, PCNT, PEX1, PEX10, PEX11B, PEX12, PEX13, PEX14, PEX16, PEX19, PEX2, PEX26,
PEX3, PEX5, PEX6, PEX7, PGAP3, PIGA, PIGL, PIGV, PQBP1, RAD51C, RAI1, RAPSN, ROR2, SEPTIN9, SETD5, SLC16A2, SLX4, SNRPN, TBX1, TBX6, TCF4, TFAP2A, THOC6, TMCO1, UBE2A,
UBE3B, UFD1, UQCC2, VIPAS39, VPS33B, WNT5A, ZC4H2, ZIC2

Gene set: upslanted palpebral fissure
The palpebral fissure inclination is more than two standard deviations above the mean for age (objective); or, the inclination of the palpebral fissure is greater than typical for age. (Human Phenotype Ontology, HP_0000582)
Link: http://compbio.charite.de/hpoweb/showterm?id=HP:0000582
